GO term: regulation of positive chemotaxis to cAMP
Species: Dictyostelium discoideum
Database: Gene Ontology annotations
Description: Any process that modulates the rate, frequency, or extent of directed movement of a motile cell or organism up a concentration gradient of 3',5'-cAMP.
Identifier: GO:0061118
Parent terms: is a regulation of positive chemotaxis
Regulates: regulates chemotaxis to cAMP
Child terms with annotated genes: regulation of positive chemotaxis to cAMP by chlorinated alkylphenone (4); positive regulation of positive chemotaxis to cAMP (7); negative regulation of positive chemotaxis to cAMP (3)
Aspect: biological process
Evidence codes: IEA electronic annotation; IMP mutant phenotype

Genes annotated directly (6):
- zakA (CZAK family protein kinase): involved in, IMP PMID:21205787
- racE (Rho GTPase): involved in, IMP PMID:31263268
- rapC (Ras GTPase): involved in, IEA
- nhe1 (Na-H exchanger): acts upstream of or within, IMP PMID:15851518
- gskA (GSK family protein kinase): acts upstream of or within, IMP PMID:21205787
- rapB (Ras GTPase): involved in, IEA

Further genes annotated to more specific terms (9):
calA DDB_G0292036 dhkC gpaI pdeE rasC rckA rdeA regA
